Phenotype: NADH dehydrogenase (ubiquinone) activity
Species: Danio rerio
Database: ZFIN single-gene phenotypes, by affected structure or process
Description: Catalysis of the reaction: NADH + ubiquinone + 5 H+(in) = NAD+ + ubiquinol + 4 H+(out).
Identifier: GO:0008137
Synonyms: ubiquinone reductase activity
Parent terms: is a NADH dehydrogenase activity; is a electron transfer activity; is a proton transmembrane transporter activity; is a oxidoreduction-driven active transmembrane transporter activity; is a oxidoreductase activity, acting on NAD(P)H, quinone or similar compound as acceptor; is a active monoatomic ion transmembrane transporter activity
Aspect: molecular function

Genes whose perturbation gives this phenotype (2):
- cox7a1 (cytochrome c oxidase subunit 7A1): (increased occurrence) cox7a1<brn6/brn6> ZDB-PUB-240505-3
- park7 (parkinson protein 7): (decreased efficacy) park7<ub2000/ub2000> ZDB-PUB-190621-5
